Organism: Homo sapiens
Source: Gene Ontology annotations
Aspect: biological process
Evidence codes: IDA direct assay; IEA electronic annotation; IMP mutant phenotype

Genes annotated directly (3):
- DHX36 (DEAH-box helicase 36): involved in, IDA PMID:18854321
- VCP (valosin containing protein): involved in, IMP PMID:29804830
- ZFAND1 (zinc finger AN1-type containing 1): involved in, IMP PMID:29804830; IEA

GO term: cellular response to arsenite ion
Any process that results in a change in state or activity of a cell (in terms of movement, secretion, enzyme production, gene expression, etc.) as a result of an arsenite ion stimulus.
Identifier: GO:1903843
Parent terms: is a cellular response to arsenic-containing substance; is a cellular response to oxygen-containing compound; is a response to arsenite ion
